ZSWIM9 (Homo sapiens): relations recorded in curated interaction databases

ZSWIM9 interacts with ADNP2 (BioGRID) [PMID 24981860]; BMI1 (IntAct) [PMID 34316702]; CBX1 (IntAct/BioGRID) [PMID 24981860, 27705803]; CBX3 (IntAct/BioGRID) [PMID 27705803, 33961781]; DNAJC9 (BioGRID) [PMID 24981860]; ESR2 (IntAct) [PMID 21182203]; FHL3 (BioGRID) [PMID 33961781]; JUNB (IntAct/BioGRID) [PMID 20195357]; NOL4 (BioGRID) [PMID 33961781]; PRNP (BioGRID) [PMID 36543142]; PTGES3 (BioGRID) [PMID 33961781]; RIGI (BioGRID) [PMID 32513696]; SCAI (BioGRID) [PMID 24981860]; WAPL (IntAct/BioGRID) [PMID 26496610]; WTAP (IntAct/BioGRID) [PMID 29507755]; ZMYM2 (BioGRID) [PMID 32891193]; ZMYM4 (IntAct/BioGRID) [PMID 27705803]; ZNF292 (BioGRID) [PMID 24981860].